Organism: Canis lupus familiaris
Source: miRDB v6.0
Method: targets predicted by MirTarget, scored from 50 to 100; a score above 80 is most likely real

Predicted targets, score 80 to 90 (51):
- ACOT13 (acyl-CoA thioesterase 13)
- ANKRD12 (ankyrin repeat domain 12)
- AP3B1 (adaptor related protein complex 3 subunit beta 1)
- ASAP2 (ArfGAP with SH3 domain, ankyrin repeat and PH domain 2)
- BCAT1 (branched chain amino acid transaminase 1)
- CEP135 (centrosomal protein 135)
- CHD6 (chromodomain helicase DNA binding protein 6)
- CLINT1 (clathrin interactor 1)
- CMTR2 (cap methyltransferase 2)
- COX11 (cytochrome c oxidase copper chaperone COX11)
- CPAP (centrosome assembly and centriole elongation protein)
- DIS3 (DIS3 homolog, exosome endoribonuclease and 3'-5' exoribonuclease)
- DPYSL2 (dihydropyrimidinase like 2)
- ELF2 (E74 like ETS transcription factor 2)
- ENY2 (ENY2 transcription and export complex 2 subunit)
- FBXW7 (F-box and WD repeat domain containing 7)
- FILIP1 (filamin A interacting protein 1)
- FOXN3 (forkhead box N3)
- FPR2 (formyl peptide receptor 2)
- IGFBP1 (insulin like growth factor binding protein 1)
- IL36B (interleukin 36 beta)
- INTS12 (integrator complex subunit 12)
- KDM3B (lysine demethylase 3B)
- KLHL32 (kelch like family member 32)
- KLK13 (kallikrein related peptidase 13)
- LRRC69 (leucine rich repeat containing 69)
- LYSMD3 (LysM domain containing 3)
- MAP3K7CL (MAP3K7 C-terminal like)
- MARK3 (microtubule affinity regulating kinase 3)
- MMD (monocyte to macrophage differentiation associated)
- MRPL50 (mitochondrial ribosomal protein L50)
- MSL2 (MSL complex subunit 2)
- MTM1 (myotubularin 1)
- MTMR9 (myotubularin related protein 9)
- NUB1 (negative regulator of ubiquitin like proteins 1)
- PGM2 (phosphoglucomutase 2)
- PRR16 (proline rich 16)
- PXMP4 (peroxisomal membrane protein 4)
- RECQL (RecQ like helicase)
- RET (ret proto-oncogene)
- RFX7 (regulatory factor X7)
- RMND5A (required for meiotic nuclear division 5 homolog A)
- RRAGA (Ras related GTP binding A)
- SCRN3 (secernin 3)
- SGMS2 (sphingomyelin synthase 2)
- SRP54 (signal recognition particle 54)
- TNRC6C (trinucleotide repeat containing adaptor 6C)
- VAV1 (vav guanine nucleotide exchange factor 1)
- WTAP (WT1 associated protein)
- ZC3H6 (zinc finger CCCH-type containing 6)
- ZNF567 (zinc finger protein 567)

Predicted targets, score 90 to 100 (23):
- STAM (signal transducing adaptor molecule)
- CREBRF (CREB3 regulatory factor)
- TMEM216 (transmembrane protein 216)
- TXNDC2 (thioredoxin domain containing 2)
- SEMA6A (semaphorin 6A)
- COX18 (cytochrome c oxidase assembly factor COX18)
- TIA1 (TIA1 cytotoxic granule associated RNA binding protein)
- EPRS1 (glutamyl-prolyl-tRNA synthetase 1)
- CCDC47 (coiled-coil domain containing 47)
- DPH3 (diphthamide biosynthesis 3)
- CFAP43 (cilia and flagella associated protein 43)
- HSF2BP (heat shock transcription factor 2 binding protein)
- HIVEP1 (HIVEP zinc finger 1)
- UBE2D2 (ubiquitin conjugating enzyme E2 D2)
- MAPK8 (mitogen-activated protein kinase 8)
- TOP1 (DNA topoisomerase I)
- SLC25A16 (solute carrier family 25 member 16)
- PAH (phenylalanine hydroxylase)
- SMIM19 (small integral membrane protein 19)
- PLSCR1 (phospholipid scramblase 1)
- SESN3 (sestrin 3)
- TMEM33 (transmembrane protein 33)
- CCDC138 (coiled-coil domain containing 138)

Transcript models since retired from RefSeq, score 80 or more (134):
- XM_005617095
- XM_005617096
- XM_005617097
- XM_005617256
- XM_005618216
- XM_005618605
- XM_005618606
- XM_005618607
- XM_005618608
- XM_005618609
- XM_005618610
- XM_005622874
- XM_005623081
- XM_005623180
- XM_005623181
- XM_005623304
- XM_005623733
- XM_005623737
- XM_005623793
- XM_005623794
- XM_005623842
- XM_005623845
- XM_005623846
- XM_005624331
- XM_005624332
- XM_005624333
- XM_005626436
- XM_005626903
- XM_005627538
- XM_005627659
- XM_005627660
- XM_005628257
- XM_005628645
- XM_005629339
- XM_005631776
- XM_005631782
- XM_005631784
- XM_005631785
- XM_005631787
- XM_005635070
- XM_005635073
- XM_005635613
- XM_005635615
- XM_005635616
- XM_005635617
- XM_005636171
- XM_005638952
- XM_005639252
- XM_005639374
- XM_005640037
- XM_005640038
- XM_005640040
- XM_005640825
- XM_005640872
- XM_005642387
- XM_014106813
- XM_014106814
- XM_014107016
- XM_014108623
- XM_014108625
- XM_014108899
- XM_014109582
- XM_014109864
- XM_014109891
- XM_014110011
- XM_014110012
- XM_014110013
- XM_014110017
- XM_014110018
- XM_014110615
- XM_014110904
- XM_014111212
- XM_014111840
- XM_014111841
- XM_014112633
- XM_014112634
- XM_014115457
- XM_014115501
- XM_014115503
- XM_014115510
- XM_014115511
- XM_014115512
- XM_014115513
- XM_014115514
- XM_014115516
- XM_014115520
- XM_014115522
- XM_014115523
- XM_014115688
- XM_014115824
- XM_014115825
- XM_014115826
- XM_014115827
- XM_014115828
- XM_014115829
- XM_014115830
- XM_014115831
- XM_014116119
- XM_014116206
- XM_014116355
- XM_014116467
- XM_014117722
- XM_014118161
- XM_014118162
- XM_014118164
- XM_014118165
- XM_014119286
- XM_014119287
- XM_014119289
- XM_014119295
- XM_014119612
- XM_014120021
- XM_014120346
- XM_014120762
- XM_014120784
- XM_014121378
- XM_014121401
- XM_014121402
- XM_014121403
- XM_014121404
- XM_014121405
- XM_535608
- XM_536248
- XM_536268
- XM_536371
- XM_536601
- XM_539574
- XM_540941
- XM_545767
- XM_549041
- XM_850887
- XM_854453
- XM_856117
- XM_857973

microRNA: cfa-miR-433
